Organism: Homo sapiens
Source: ChEA3 tissue library, lung
Content: genes co-expressed with the factor in samples of this tissue

Co-expressed genes (300):
ADAM21, CDRT15, RP11-551L14.8, CCDC196, MUC22, CTD-2285G11.1, NIPA2P1, TSSK2, ANKRD18CP, CTC-250P20.2, ZFP90, BP-2171C21.2, XX-FW81066F1.2, MRPL35P3, FAM25BP, AC243587.1, HMGN2P5, NUP210P3, ENPP7P5, RP11-508N22.9, RP11-84A14.6, REG3G, ENPP7P4, GPR79P, RP3-511B24.5,
RP11-27I1.4, DEFB109B, RP11-403I13.9, RP11-131M6.1, KRT8P47, RP11-402G3.5, RP11-741G21.1, CLDN34, AC010642.2, CYP4A26P, PFN1P4, RP13-210D15.4, AC131097.4, CTC-312O10.2, HCG22, GRIFIN, LGALS9DP, FAM25A, RP11-481L19.3, BCRP1, CCL27, FXYD6-FXYD2, OR6U2P, RP11-481L19.2, RP5-937E21.8,
ACSM5P1, OR5BK1P, RP13-228J13.10, TRIM26BP, OR2A42, AC007272.3, PTP4A1P6, RP11-672F9.1, RP11-403I13.4, RP11-100G15.12, AC005779.2, BMS1P21, GPAA1P1, IFITM4P, RP11-123K3.4, RPL23AP34, OR5E1P, OR6E1P, RP11-346J10.2, RP11-15B24.3, BMS1P7, OR8T1P, AC055876.1, FAM74A3, OR52H2P,
RP1-172H20.4, RP11-23J9.7, AGAP13P, MED28P8, RP11-848G14.2, SPINK7, RP11-477J21.2, OR10AB1P, RP11-1281K21.2, DPPA2P3, RP11-266K4.1, RP11-613H2.1, RP11-690I21.3, PDZK1P1, AC009120.3, AC073464.7, RP11-644F5.15, RP11-113C12.4, RP11-192N10.2, RP11-727A23.8, AC004381.8, COX7BP2, KRT18P60, ULK4P2, FAM238A,
TMED6, RP11-182J1.14, RP11-586K12.13, RP11-576N17.3, OR5BT1P, OR2A1, AC073135.8, CICP6, AC018804.6, RP13-210D15.9, PLGLB2, OR7E101P, RP11-303G3.6, ADAM20, TSSK1B, RP11-402G3.3, AL450992.6, OR52V1P, RP11-166N6.3, AC007283.4, OOSP1, TDH, CSPG4P5, PCBP2P1, SIGLEC22P,
RP11-343C2.9, GS1-124K5.8, RSU1P3, MYH7, ETDB, VENTXP6, OR5BA1P, FAM151A, ENPP7P7, PFN1P6, PGBD4P3, RP11-645C24.4, GOLGA8M, YTHDF3, PLGLA, AC018735.1, BMS1P3, AC090774.2, RP13-644M16.4, RP5-1173I20.1, RP11-274B21.13, MYOT, RP11-382B18.5, RP11-605P22.1, SPATA20P1,
RP11-506K19.1, PFN1P8, C14orf180, PPP1R2P4, RP11-474N8.9, LY6L, RP11-752G15.4, UGT2B10, OR56B4, CDRT15P1, RP11-368M16.7, PARGP1, AC093063.2, TUBA3E, RHOXF1P1, RP11-157L3.6, RP11-343C2.7, AC027682.1, DPPA2P4, RP11-403P17.5, ANKRD62P1, AP005242.1, PFN1P3, AC023908.1, RP11-505K9.4,
RP11-322N21.2, RP11-23J9.6, SMIM10L2B, RNF186, RP11-369J21.13, RP11-795F19.5, RP11-231C14.6, AQP2, RP11-213G2.1, SAPCD1, E2F4, PDE4DIPP4, RP11-141C7.2, CLEC19A, RP11-686G8.1, HMGN2P28, PARG, MGAT2, FAM91A1, DEFB109A, CSNK2A3, TUBA3D, MRPS6P2, CTD-2313N18.7, RP11-702H23.2,
AC213203.1, LINC02881, DPYS, TMED11P, WASHC2FP, CTD-2649C14.1, ZBTB45P1, RBBP4P2, RP11-392E22.5, CTC-527H23.1, RP11-1280N14.3, SNX18P26, IGHE, KRTAP5-2, CYP2G1P, AC005822.1, AC114737.3, RP11-815J4.6, AC007389.1, ACKR5, MBL3P, RP4-665N4.4, CHST4, RPL23AP51, RP11-250H24.2,
CASP8AP2, BMS1P4, ZNF705A, ALX3, RP11-346M5.1, DEFB109D, RP11-340E6.1, RPS21P4, HMGN2P38, RP11-986G18.3, RP4-614O4.11, RP11-55J15.2, TUBA1B, CTD-2547E10.6, RP11-74M13.5, CLCP1, RP11-50E11.2, ZNF512, TAS2R12P, RP11-106M3.2, RPSAP41, ULK4P1, RP11-495P10.10, VPS11, AC092835.2,
CR848007.2, CSPG4P13, AL365273.1, FOXS1, REP15, AC005041.11, OR2C3, FAM86FP, RP11-697N18.3, C5orf67, CYP4F25P, RP11-1305N21.3, GKN3P, SMURF2P1, HSD3BP5, TRGV1, RNASE2, HCG27, RP13-33H18.1, CCDC150P1, PCBP2, HMGN2P35, LAP3, UGT2B17, HAND2,
PPIEL, GCSHP3, LIAT1, RP11-404P21.9, RP11-184J23.2, RNF2P1, RP11-440I14.4, GJA9, RP11-553K23.2, CH17-478G19.2, RP11-15H20.8, IMPA1P1, ESRRAP2, PRSS51, RNASE3, SLC30A5, AC007875.2, ACMSD, RPL23AP32, IRF5P1, DRICH1, UBE2Q2P11, CH17-385C13.2, RP11-322E11.6, DFFBP1

Transcription factor: ZNF883 (zinc finger protein 883)
